MAST1 human kinase ARCHS4 coexpression
Homo sapiens, Enrichr library ARCHS4 Kinases Coexp

Set type: genes whose expression correlates most with the named gene across public RNA-seq samples
Resource: http://amp.pharm.mssm.edu/archs4

Genes (299):
ABHD18, ACAP3, ACSL6, ACTL6B, ADAM11, ADCY1, ADGRB2, ADGRL1, AGAP1, AGAP2, ANKS1B, AP3B2, APBA1, APBA2, APBB1, APC2, APLP1, ARHGAP33, ARHGDIG, ARHGEF4, ARHGEF9, ARNT2, ASPNAT, ASTN1, ATCAY,
ATP1A3, ATP1B2, ATP2B2, ATP2B3, ATP6V0A1, ATP6V0E2, ATP6V1G2, ATP9A, B3GAT1, B4GALNT1, B4GALNT4, B4GAT1, BMERB1, BRSK1, BRSK2, BSN, C14orf132, C5AR2, CA11, CABP1, CACNA1A, CACNA1B, CACNG7, CACNG8, CADM3,
CADM4, CALM3, CALY, CAMK2A, CAMK2B, CARMIL3, CASKIN1, CDH22, CDK5R1, CDK5R2, CELF3, CELSR3, CENATAC, CEND1, CERS1, CHD5, CHN1, CLIP3, CLSTN1, CLSTN3, CNTFR, CNTNAP1, CPLX1, CPLX2, CRMP1,
CRTC1, CTNNA2, CTNND2, DCLK1, DIRAS1, DIRAS2, DISP2, DISP3, DLG4, DLGAP1, DLGAP3, DNAJC6, DNM1, DOC2A, DOC2B, DOCK3, DPF1, DPP6, DPYSL3, DPYSL5, DRAXIN, DUSP8, EIF5AL1, ELAVL3, ENC1,
ENO2, EPB41L1, EVI5L, FAIM2, FAM131A, FAM131B, FAM163B, FAM219A, FBXO44, FEZ1, FRRS1L, GABBR1, GABRD, GALNT17, GDAP1L1, GDI1, GNAO1, GPC2, GPR162, GPR173, GPRIN1, GRIK5, GRIN1, GRIN2C, GRM4,
HCN2, HPCA, HPCAL4, HRH3, IGLON5, INA, INSYN1, IQSEC3, JPH3, JPH4, KCNA2, KCNJ4, KCNJ9, KCNQ2, KCNT1, KIAA0513, KIF1A, KIF1B, KIF3C, KIF5A, KIF5C, KLC1, KNDC1, L1CAM, LGI3,
LHFPL4, LINGO1, LMTK3, LRRC4B, LY6H, LYNX1, MAGED4B, MAP1A, MAP2, MAPK8IP1, MAPK8IP2, MAPRE3, MAPT, MATCAP1, MCF2L, MDGA1, MGAT5B, MPPED1, MYT1L, NACAD, NAPB, NCAM1, NCDN, NCS1, NDRG4,
NDUFV3, NEFL, NFASC, NGEF, NGRN, NLGN2, NMNAT2, NPTXR, NRXN2, NRXN3, NSG2, NYAP1, OLFM1, P2RY11, PACSIN1, PALM, PCSK1N, PDZD4, PGBD5, PHF24, PHYHIP, PIANP, PKD1, PNMA2, PNMA8A,
PNMA8B, PPFIA3, PPFIA4, PPP2R2C, PRKAR1B, PRKCG, PRKCZ, PRR36, PRRT2, PSD, PSD2, PTPN5, RAB3A, RAB6B, RAD9A, RAPGEF4, RBFOX1, RBFOX2, RBFOX3, REEP2, RIMS3, RIMS4, RP11-331G2.6, RP3-403A15.5, RP5-1187M17.10,
RPH3A, RPL38, RTN1, RTN3, RUNDC3A, RUSC2, SAMD14, SBK1, SCAMP5, SCN2B, SCN3B, SEPTIN3, SEPTIN5, SEZ6L2, SH2D7, SH3GL2, SHANK1, SHISA7, SLC12A5, SLC17A7, SLC22A17, SLC6A17, SLC6A7, SLC8A2, SLIT1,
SLITRK5, SNAP25, SNAP91, SNCB, SNPH, SPTAN1, SPTBN4, SRCIN1, SRGAP3, SRRM3, STMN3, STMN4, STX1B, STXBP1, SULT4A1, SV2A, SV2B, SVOP, SYN1, SYN2, SYNGR1, SYP, SYT1, SYT11, TAFA5,
TAGLN3, THRA, TLCD3B, TMEM130, TMEM145, TMEM151B, TMEM59L, TMOD2, TPPP, TSPAN7, TSPYL4, TTBK1, TTC9B, TUBB2A, TUBB2B, TUBB3, TUBB4A, UNC13A, UNC5A, VAMP2, VSNL1, YIPF4, ZBTB8B, ZNF385C
